dendritic cell homeostasis
Gallus gallus, Gene Ontology annotations

The process of regulating the proliferation and elimination of dendritic cells such that the total number of dendritic cells within a whole or part of an organism is stable over time in the absence of an outside stimulus.

Identifier: GO:0036145
Parent terms: is a leukocyte homeostasis
Aspect: biological process
Evidence codes: IEA electronic annotation

Genes annotated directly (1):
- A0A8V0XN35: involved in, IEA
